Organism: Homo sapiens
Source: Human Phenotype Ontology gene annotations

Genes with this phenotype in their diseases (1):
- PTH1R (parathyroid hormone 1 receptor): metaphyseal chondrodysplasia, Jansen type (OMIM:156400)

Phenotype: Prominent supraorbital arches in adult
Identifier: HP:0004676
Parent terms: is a Prominent supraorbital ridges
